Gene group: RecQ like helicases (RECQL)
Species: Homo sapiens
Database: HGNC gene groups
Description: RecQ helicase is a family of helicase enzymes initially found in Escherichia coli that has been shown to be important in genome maintenance. They function through catalyzing the reaction ATP + H 2 O â†' ADP + P and thus driving the unwinding of paired DNA and translocating in the 3' to 5' direction. These enzymes can also drive the reaction NTP + H 2 O â†' NDP + P to drive the unwinding of either DNA or RNA. References: PMID:24606147.
Identifier: HGNC group 1049
Parent terms: subgroup of Helicases

Members (5):
RECQL4 RECQL5 WRN BLM RECQL
